Submedial nucleus of the thalamus
Mus musculus (genes given as human orthologs), Harmonizome dataset Allen Brain Atlas Adult Mouse Brain Tissue Gene Expression Profiles

Set type: tissue
Association: gene-tissue associations by differential expression of gene across tissues
Measurement: gene expression by in situ hybridization

High expression (942):
RHOC, CRYBB3, FGF2, AKR1C4, GLIPR2, MARCO, TMEM8B, YBEY, NEURL2, CD3D, GFOD2, IFNB1, EGR4, LYPD8, HAAO, KLF6, CNOT11, ZNF428, UROS, PTK6, RAD50, GHRL, GLI2, ZMYND19, SDHAF3,
SEPTIN10, SPON1, OGG1, SLC29A1, ITGA2, PHF13, TFEB, CLDN14, TSGA13, MAGEE2, FAM185A, CEP68, MMP1, TLR9, LRRC71, CHAF1B, TTC5, VGLL1, STAT4, ZAP70, ADGRG6, PRKCH, PYY, DLGAP5, NEIL2,
OR14J1, SRSF9, ZNF579, GSTCD, MEPE, NAGS, MTX2, AKR1E2, PARD6B, MOSPD2, TLN2, ELF1, C9orf40, PGAP1, SHC1, LOC152586, LOC102288414, SLC5A9, SYDE2, REM1, ARHGAP28, HIP1R, MTHFS, IFI35, MARS2,
GPR4, DDX28, PLGRKT, KEL, ASB9, ZCCHC3, SNUPN, TRNAU1AP, DPYS, NRN1L, LMNTD2, CEACAM20, ESYT2, INPP5D, AGRN, CENPK, SLC15A5, MMP20, RTL3, TEKT5, VANGL1, WRAP73, MEOX2, GDF11, RASL11A,
SPEM2, MRPS28, RBM27, PRDX4, GUCD1, STX11, CCDC116, TTC19, PAXX, SLC22A16, NEB, ANAPC7, ZFP41, HUS1B, TM7SF2, GNB3, GPR153, DUS4L, PGPEP1L, BANK1, IL13RA2, ASPM, BEX1, CREG1, SUFU,
SELP, CACNG4, AGFG1, OXSR1, RREB1, PARD6A, ZNF286A, POU2AF2, P2RY1, AVPR1A, ALPI, ZNF407, LEF1, ZNF35, ABHD12B, IFIT1, PRSS45P, SYT8, GNGT1, XIRP2, ZPBP, ZCRB1, TNFRSF10A, EFL1, VPS72,
MED12L, JAM2, TGDS, PHLPP1, TGFB1, WDR47, RAB3C, XRRA1, IL7, CIMAP2, STARD6, CCDC136, MAP1B, ANKRD34C, METTL8, CRYBG1, WDR45, MICAL2, FAM217B, TAF1, SCEL, TDRD7, AVPI1, KLF8, GPC1,
AEBP1, CCDC134, TMEM179B, LIF, ZDHHC22, C20orf173, MARCHF3, CYP17A1, ATAD5, GRK3, CRELD1, RCSD1, ST6GALNAC1, NANOS1, PTPN14, GABBR2, TRIM17, HRH3, MB21D2, ZNF226, MS4A8, EQTN, COLEC11, AP1G2, PLPP4,
ZBTB4, RAPSN, FMC1, IYD, OTOS, ATF1, HENMT1, TSPEAR, MED11, SIRT4, GTF2IRD1, ALX4, TRPM6, L1CAM, LARS2, BMERB1, PTPN4, PHF7, SLC10A6, BLTP3B, TMEM258, PLEKHH2, SLC24A3, ZNF423, C1QTNF7,
ITGAE, SPESP1, ADAM21, MIS18BP1, NTNG1, GDPD5, TPO, PKMYT1, PAK1IP1, KCNC2, ADAP2, XYLT2, PTPN3, BMAL1, SART1, WDR38, SUB1, TIMM10B, ACSS3, TEKTL1, SLITRK3, FLNB, MMGT1, LRTM2, HSD17B14,
HERC2, CLMN, ADARB1, PRDM1, KCNK16, APOBEC4, CTXN2, MPV17L2, INTS3, DDAH1, COL2A1, VSIG8, RORA, TLX2, RD3, HVCN1, UCHL1, PLCB4, EFNA4, GALNT5, INPP5A, DCAF6, GPAT2, FXYD7, ZNF18,
HGH1, RRAD, USP35, GPALPP1, SCGB1A1, SHISA9, DSG3, B4GALT5, PCDHGA2, RAMP3, NOX4, VGF, TMEM150A, SH3D19, UTP14C, COL4A1, PEMT, YIPF7, SLC23A2, ADARB2, DARS2, MAPK1IP1L, DDHD1, DRC4, CNTN3,
KCNIP4, UBTD1, PLEKHG1, GRID2IP, CACNA1B, NEU4, ADPRHL1, BBX, HOXA4, GPR12, CRYL1, FAM53C, DYNC1LI1, FMNL3, SAYSD1, NIN, GJC1, SUV39H2, NDRG4, NSMF, TBC1D25, FHDC1, BRF2, SYT9, OAS2,
DDIAS, PPP4R4, TOGARAM2, PHKA2, SHC3, OXR1, CACNA1C, GABRA4, KCNJ12, OXCT1, IAH1, FMO2, EML1, BOD1L1, AGGF1, COL22A1, RNF186, FRYL, PCDHGB1, MTM1, MRGPRD, RIMS3, CHRNA4, TLK2, SLC35E2B,
AMOTL1, ZBTB5, SLITRK6, CEP152, CENPU, CRYBA2, ZC3H12A, NSL1, VCL, HSP90AB1, RMDN2, SERBP1, SAMD5, NUDT7, ERG, PMVK, UPK3B, TOX3, TNNT1, PPP2R5D, GRK5, MGAT5B, ARL9, SPTAN1, PIK3C3,
APOL6, SCIN, RGS16, EIF4E2, PGK1, INPP4B, ENDOU, ARID5B, ITGA8, STXBP4, NPVF, ZNF566, IGF1R, GLT6D1, UQCC2, OR10W1, COL25A1, SPEN, CACNA1G, PPARD, PRELID1, ABRA, TSPAN32, RIOX1, IBA57,
FAM221B, SNTB1, SBSN, ADGRA1, IL12A, RAB37, CEP95, ITM2B, HMMR, RIMOC1, TOX, OPRM1, UBE2E3, PLIN4, PRKCD, SMAD2, PCK2, ITGA5, TLL2, PROM2, GML, SLC26A1, TRAF3IP2, GNAT2, ZNF341,
SPOCK1, REPS2, CYYR1, PLK4, KCNJ9, ETS1, MOB3A, TKTL1, MIF4GD, SCML4, HSD17B1, DUSP4, WTAP, CLEC1B, ACMSD, LRRC15, FBXO48, C1orf210, AKAP13, GAPDH, RNF6, CYBA, ELF2, ABCC5, SETBP1,
MSL1, KCNN3, GLI1, CPXCR1, TECTA, CUZD1, TAS2R31, RNF224, SECISBP2L, TMPRSS11E, MOSPD3, ANKRD34A, SLC37A1, CRYBG2, CTNNBIP1, MRPS7, TMEM229A, NCAPG2, TAS1R1, DFFB, SIGLECL1, SDK2, DSG4, TTC14, CDAN1,
CCDC175, FAM89A, PAPPA, GSS, LY6G6C, QPRT, LTN1, CFB, PIK3C2A, SH2D4B, AIMP1, PPARA, POLR1F, EEIG1, GPAT3, LRRC72, GC, SPSB3, ABO, SLC39A8, ADPRH, ECHDC1, FBXO17, BRD1, NOPCHAP1,
OR51S1, PEAK1, TSPAN14, UNC80, LIMA1, MEIG1, NMNAT2, CFAP161, CPB1, AGXT2, C4orf50, ZC2HC1B, TM9SF1, ERICH3, GJB3, TMEM127, PPP1R13B, FAM47A, CHRNB2, HSPH1, SH3BGRL, FOXJ2, CHST10, ZMAT4, ZNF462,
FAM50A, CDK5R2, MLST8, FFAR2, RAP1GAP, SLC38A11, CYBB, PLA2G3, ZPLD1, TCF7L2, AQP2, PROX1, MEF2A, SHISAL1, PROCR, SIGIRR, DLGAP3, FGL1, GGN, POLR2A, HOOK1, OSBPL5, SLC29A2, PCDHGC4, ZDHHC16,
MICAL3, PAPPA2, CDC25C, TERF2, ZNF292, SNX7, MAOB, MPZL3, RGS11, FARP1, VEPH1, TNFSF18, PPWD1, GPR15, MAP3K8, SGO2, LLGL2, ARL3, STUM, PEX13, TMEM131, CNNM1, NUPR2, DCT, POLR2F,
RBFOX1, NAT8, TRAF4, ST6GAL2, CDK5RAP3, SLC25A37, ARVCF, AP2A1, ATL1, CD79B, ZDHHC17, TBL1XR1, GPR50, PPM1N, NSUN6, GGNBP2, NLRC3, KLHL14, SMNDC1, UBL4B, OSBPL3, CRMP1, SIRT1, PIGV, STOX1,
MBIP, PHACTR4, HIRA, GDF15, SPTLC2, SLC30A5, USP43, ATP5F1D, FGF23, FBXO36, TM7SF3, ZFHX3, SMAD1, AMD1, ADRA2B, C4orf36, CCNC, CSGALNACT1, OIT3, SLC6A7, CNTN4, GBX1, TRPS1, NINJ2, CAMK1G,
GRM1, OSR2, ATOSB, CACNB2, EMP1, ZNF365, ARHGAP6, TTLL7, CALB1, OPLAH, DDB2, MAT1A, TAAR5, CHST6, TMOD2, ETAA1, CAVIN4, CORT, PGK2, CLDN18, ILK, RCN3, BLOC1S1, PCDHA7, SLF1,
KAT14, HDX, ADAMTS15, SERGEF, PPP1R21, FAM20C, BLVRB, KPNA2, MAP3K11, SOCS6, GRB14, TSHR, LAMA4, CLK2, RIMS2, BRAT1, SPOUT1, GADL1, CTNNB1, RHOU, FBXW2, TBCK, CHCHD3, LYRM4, CORO2A,
SUSD1, SCP2D1, NOS3, ST6GALNAC3, SYNPO2L, SYCP3, ERO1B, GASK1A, FANCL, BBS1, SYT7, RBM6, PTBP1, PAMR1, MMP7, CCDC28A, TNFSF15, WWC1, ATXN7L3B, GEMIN7, HAUS1, TBK1, HACD4, PTH1R, ANKRD2,
IL27RA, FTSJ3, A4GALT, SELENBP1, CPNE7, OR4C3, PSPN, ADAM11, NOXRED1, ZRANB1, TEX47, CDKL1, ZSCAN29, ARSJ, CDKL5, MBOAT1, IRF8, VPS52, RETREG1, LRRC7, BNIP2, NT5DC3, ASCL2, CAMK2D, POSTN,
ZDHHC11, STX3, CEBPG, MCUB, PANK1, IFNLR1, PTGES3L, ZBTB21, TSKU, SNX29, PDP1, FRMPD4, EXOC3L2, LHPP, PCSK9, SLC16A5, ADAM30, FABP3, SLFN12L, TBXT, CYREN, ZNF865, GBE1, CCDC81, NHLRC2,
LRRTM1, LIN28B, BAIAP2L2, POLB, ERC1, SLC13A5, SERINC1, CWH43, OR9Q1, PHRF1, BSN, AFF1, ZNF319, TBL3, ZNF804A, CPA4, MPLKIP, NAV2, MRPL34, BOK, ITGA1, G2E3, SPOCK3, APIP, RUFY2,
TSPAN33, ACOT13, TBC1D14, PSMG1, TANGO6, MRGBP, STAU2, ZNF287, STRAP, ENOX1, SNX31, NCOA3, PRKG2, MGST3, SLC16A9, MMP15, SERPINB2, SYNJ2, SLC1A2, ABHD13, EEPD1, CSNK2A2, RAB3A, KPLCE, PRKDC,
SLC1A5, IRAG1, CIMIP5, PMEL, BICC1, LRCOL1, SPACA4, HSBP1, RIT1, SNRPD3, MRPL9, DYNC1H1, TET2, SPG7, FGF5, THY1, EHBP1, TIMP3, RPP40, METTL5, ZNF558, PNOC, JAK2, CNKSR3, SMPX,
SLC13A1, PCDHA3, RAB39B, CCDC97, CD72, STK25, GALNT17, ITGA7, GABRB2, CYP21A2, KCNK15, FAM227B, CFAP77, NECAB1, CFAP157, LCMT2, PNKP, PMS2, EPB41L4B, NRIP3, PARP1, MYO5A, SNX9, CACNA2D3, COA3,
PPP2CB, OTC, SLC16A8, EHMT2, SIK3, GYS2, SEL1L3, FCRLA, SH3BP4, ENTREP1, OR4K5, ATP7A, PASK, FRAS1, PRPF38A, SYK, HEXD, DEDD, VWA5B1, SAT1, REG4, SERINC4, CISH, RASGEF1B, ZNF777,
SRXN1, CYLD, TGM5, ATP10A, NR0B2, SPN, TRIT1, TANC1, NDFIP1, SCN2B, GBA2, TPD52, POP4, MDFI, CASQ2, PTH, IQCK, HGD, LOC100132146, LMOD3, NEO1, STAT2, AKR7A2, MYT1L, RIBC2,
BHLHE40, MXD3, DAND5, TMEFF2, LEMD2, EPHA1, TFAP2E, DOP1A, ARHGAP19, CCL24, AXIN2, KDM3B, RAI14, DAGLA, KRT84, RGS8, LOC100129520, QPCTL, PAX8, LRRN2, TMEM236, RCAN2, ZNF879, PDE7B, HPX,
KLHL25, CRAMP1, TOP3A, EOGT, TBC1D10C, NSF, PLXDC2, PCDHB3, PFAS, LCN8, TPMT, LHFPL6, ATOH8, SNX8, ONECUT1, CUEDC2, RGS7

Low expression (645):
DHRS7, POP5, MOV10L1, SLC22A25, DLGAP2, MRPL24, ACSM4, CYP27B1, AKAP14, PRICKLE3, AHDC1, CDCA5, ARMC3, WDR27, NEIL3, DENND3, MMP8, TTR, RASL11B, TOMM70, ZNF672, PSMD12, RAB34, STX12, YPEL5,
SF3B4, PSENEN, SLC7A14, SNX17, TAAR6, RYR2, C3, CFAP96, SYDE1, DPM2, POLD3, RAPGEF5, SLFNL1, SEPTIN6, USB1, PRDX6, JAGN1, TMEM178A, METTL24, DDR2, GARIN5B, AADACL4, NAPA, PRMT9, PADI3,
HOXC13, RBM47, KRT15, DIO3, SYNE4, KCNS3, C16orf90, TPP1, GORASP1, GCGR, JAK1, NEDD1, NUCB1, MYO7A, F2RL3, KCNIP1, MRPS18C, SLC9A9, ENPP2, FUNDC1, GPR143, SOX14, SLC31A2, HMGCL, FEM1A,
EIF3K, NKAP, TMEM218, RAPGEF4, PPP1R14D, SPATC1, RBCK1, PRRX1, CCDC126, MANBAL, IKZF4, SSU72, PSMB10, ENDOV, TUBAL3, PDPN, SHPK, TTC16, C2orf80, MYO5B, FNDC3A, SCP2, ASB10, TMEM135, TFRC,
ST6GALNAC6, GORAB, DPP3, GK5, SLC4A7, C11orf65, KIFC1, ANO2, C11orf86, LAMTOR1, GZMH, GSTM5, PRAM1, RBIS, SLC19A2, LARP7, UGP2, STK40, SOCS5, TLE3, POFUT4, SLAIN2, CNTF, KLHL27, CHST15,
C2orf69, ARL5B, GULP1, GMIP, LEFTY1, SCG3, HSPA14, MCEE, NETO2, CMTM3, CAMK2G, GTF2E2, RPS7, COL6A1, TRPC5, STAC2, MCM3AP, CCDC14, GSE1, VSIG4, PDLIM4, PAPOLA, CALN1, DIAPH1, PELI2,
OMD, AGTR1, PKIG, CLVS2, ASCC1, SP6, TNK2, ZBTB11, AFDN, KLB, OXA1L, HTRA1, MRPS6, SCFD2, TTC9B, SLC35D4, SRGAP3, CFAP58, USP46, TMTC1, PPIL6, SDR42E1, XKR6, LRRC8E, SMARCAL1,
NFIB, BCL9L, STARD13, RNF4, BLOC1S3, ARL6IP1, GPAM, GAL3ST4, JMJD6, RMND5B, PSPH, ACSM3, MTERF3, GLIS2, TRAPPC2, NGEF, MAD2L1, GDI2, BCAS2, SLC30A8, KATNIP, LZTS2, NUP62, NUFIP1, EPHX1,
NDUFA12, CYGB, LYSMD2, MZT1, FST, FXN, ALKBH5, CDK2AP1, TMEM147, CKAP2L, SWSAP1, RNASEH2A, FRAT2, RFX2, CYB5D2, LCK, NFXL1, ASF1B, LRRC10B, COX6B2, PFKFB3, NFAT5, ECM2, YIPF1, GFM2,
SKI, KRT25, TCTN2, COX17, LOC728763, PRMT2IP, TST, ABLIM2, NDUFA8, CENPQ, PRKCI, PRR16, SLC46A1, LAMP5, TNNI3K, EPB41L1, TNFSF8, DNAJB12, SSTR3, PHOSPHO1, FOXS1, FAM217A, STARD8, CSRP3, BMPR1A,
HSPB1, GPT, OTUD6B, GGT6, ATP13A3, USPL1, ITPRIP, RHOD, SSBP2, LRRC55, FPGT, ZBTB48, FBXW5, CSTPP1, PEAR1, PHYHIPL, IKZF5, EMP2, PDIA3, XTBD1, SF3B3, HCN1, PIK3R1, LAS1L, BCL2L11,
TAF2, DHDH, MAPRE1, MRPL44, RPS18, GUCA1B, MRPL11, YAE1, SLC37A4, PLSCR5, LZTFL1, MUSTN1, SMC1A, DPF3, TMEM231, AIF1L, KDM5C, CXCR5, RAB7A, GAB3, OOSP2, DMGDH, SLC52A2, SLC25A36, TMEM205,
CBY2, LIFR, DSE, ATP6V1H, MFAP1, MBNL3, TIMM13, ALKBH6, PBX2, ADGRA3, RHOQ, INKA1, CA13, ACP1, RNF208, PDIA4, COL20A1, PSMD1, RUNDC3B, THAP12, SLC9A6, TESC, SLC25A46, GRHPR, TRA2A,
LOC100652824, HTR3B, CDH9, TNFRSF12A, ONECUT2, SMARCC1, RADX, DMRT2, IVNS1ABP, G6PC1, DNAJB14, CLBA1, PCGF3, FUT1, TRIM2, PAK6, TLR6, ZNF382, C5orf47, BARX1, MCRIP2, CCDC171, RBBP8, RAB39A, MED26,
TFAP2A, ARL1, MAS1, SRP14, BDKRB1, KHK, RRP36, NEURL1, CPN2, C12orf43, TMEM101, SPATA3, NAA60, CYP2S1, FSTL3, PWWP3B, MELK, CFAP206, DCAF5, BTG3, NAPRT, ALG1, TTC34, INSM2, SCO1,
ACAT2, RRAGD, SGCA, RNF157, APOA2, OAZ2, ECRG4, ZNF174, PGR, PIN4, DMRT1, DCHS1, OR6B1, IHH, TSTD1, CIC, TAX1BP1, OLFM4, S100A14, EML5, TRAPPC2L, LAPTM4B, TCN2, MEGF8, IRF9,
B9D2, POLDIP2, SDCBP2, AMPD1, PPP1R3B, CST9L, UNC13C, ADAMTSL5, BEND3, ZNF710, TPPP2, TM4SF4, ERLIN2, KCNC4, XPOT, PARP10, PHKG1, VAMP8, SH2D4A, IRF2BPL, SOAT2, PAN3, PRELID3A, OCSTAMP, PLAAT3,
ADAMTS20, SLC5A6, PDCD1LG2, TOP2B, CACFD1, IER5, RBPJ, PARM1, ROGDI, SH3TC1, POPDC2, GSTM4, HYAL4, FREM1, ABHD16A, MTFP1, CFAP184, GPR85, STON1, PDE8B, APLNR, PGD, GNPDA1, LOC100129361, EDN1,
UBE2D2, CRTAC1, BZW2, WDR18, CNGA1, TMEM43, ZNF274, PFDN1, NETO1, BEST2, SLC4A10, SLC12A6, TSPAN31, IQUB, FEZF2, L3MBTL4, DENND5B, EIF1AX, LRRN4, SLC6A15, SIPA1L3, CCL22, FGF1, PPP2R1B, ACTC1,
PTPRR, CPN1, RNF207, MFAP4, MAPK14, ZNF799, RSAD2, LOC728392, NUMA1, ANO9, ATP2B3, SLC25A14, BUB1, VGLL4, UNC5A, ZFYVE26, NTRK3, HAT1, DTNBP1, ZC3HAV1L, MBD3, ZMYND10, CCDC80, CCNI, GDF9,
SNTB2, NEU2, RAB32, TRPC6, SPON2, NPTX1, FOXRED2, C9orf50, CCDC187, TMEM37, IRX4, YRDC, ITFG1, ZZZ3, CHIA, ACTL6B, ZC3H4, SLC44A5, TMT1B, RAX, TMEM120A, LIME1, CSNK2B, SLC16A14, ANKLE1,
CD2, GAD1, ELL, GRK1, SLC26A8, THRSP, ZFAND2B, CHRD, NAA10, ZIK1, PGAP4, CACNA1H, GMFB, ZMYM1, REN, BMP8A, NIFK, TRIM38, SLC35B2, ARFRP1, ARL4D, IL25, TEX11, CFAP276, TDO2,
BRD8, TADA1, CBLB, KLHL7, PSD4, TBC1D9, SLAMF6, TLE4, SELENOK, SOCS4, CTF1, SALL3, ELMOD1, PIGC, ARHGAP26, ZNF282, MEAF6, GMPPA, RAB2A, SDCBP, PDGFD, PDE1C, TMEM98, DISP2, CUL3,
AP5Z1, AOX1, WDR31, PGGT1B, PANX3, IRGM, ITPKB, RNF19A, ORC6, NTNG2, MED14, HORMAD2, APOB, CCDC157, MAML3, BID, SLC12A4, RSPO3, ZNF469, CRISPLD1, SLC16A2, DPAGT1, PDE4A, DPF2, PINX1,
TSEN54, ZG16, LUM, LYZL4, ST3GAL1, GPR18, MCL1, TSC22D2, PDRG1, SPNS2, KLF11, LTBR, NAAA, TMEM234, KLHL31, SCNN1B, TSC1, F9, GBGT1, IL13, CLEC12B, PKHD1, FGG, VAV2, ABCA4,
NUTF2, MND1, TIMM50, ARHGAP15, APOA4, CAB39, C18orf54, ZNF22, GPR157, JMJD1C, GPHB5, MBD1, FAM78A, LIN28A, ACY3, MLC1, GPSM1, ILF2, GRXCR2, TMEM35A
